Organism: Mus musculus
Source: MSigDB 2026.2.Mm, GO biological process

Members (5):
Grk1, Arr3, Gucy2e, Rho, Aipl1

Gene list: GOBP_REGULATION_OF_OPSIN_MEDIATED_SIGNALING_PATHWAY
regulation of opsin-mediated signaling pathway
Exact source: GO:0022400
